# CUUUAAC

Organism: Homo sapiens
Source: miEAA, miRBase Seed family mature

microRNAs (2):
- hsa-miR-302b-5p
- hsa-miR-302d-5p
